Gastric Adenoma
Homo sapiens, Harmonizome dataset DisGeNET Gene-Disease Associations

Link: https://www.disgenet.org/browser/0/1/0/C0149826
Set type: disease
Association: gene-disease associations curated from genetic association studies
Measurement: genetic association by data aggregation from genome-wide association and other genetic association studies

Genes (24):
- APC (APC regulator of Wnt signaling pathway)
- APEX1 (apurinic/apyrimidinic endodeoxyribonuclease 1)
- CDKN2A (cyclin dependent kinase inhibitor 2A)
- CLDN18 (claudin 18)
- CTNNB1 (catenin beta 1)
- DAP (death associated protein)
- ERBB2 (erb-b2 receptor tyrosine kinase 2)
- ETS1 (ETS proto-oncogene 1, transcription factor)
- GNAS (GNAS complex locus)
- GSTP1 (glutathione S-transferase pi 1)
- HRAS (HRas proto-oncogene, GTPase)
- KCNH1 (potassium voltage-gated channel subfamily H member 1)
- KRAS (KRas proto-oncogene, GTPase)
- MLH1 (mutL homolog 1)
- MSR1 (macrophage scavenger receptor 1)
- MT-CO2 (mitochondrially encoded cytochrome c oxidase II)
- MUC5AC (mucin 5AC, oligomeric mucus/gel-forming)
- MUC6 (mucin 6, oligomeric mucus/gel-forming (gene/pseudogene))
- PTGS2 (prostaglandin-endoperoxide synthase 2)
- RASSF1 (Ras association domain family member 1)
- SMAD4 (SMAD family member 4)
- THBS1 (thrombospondin 1)
- TIMP3 (TIMP metallopeptidase inhibitor 3)
- TP53 (tumor protein p53)
